# EAF2

Organism: Homo sapiens
Source: Harmonizome dataset Pathway Commons Protein-Protein Interactions
Set type: interacting protein
Association: protein-protein associations from low-throughput or high-throughput protein-protein interaction data
Measurement: association by data aggregation

ELL associated factor 2.  (NCBI Entrez Gene Database, 55840)

Genes (72):
MED25, CDK9, TAF4B, POLR2J, CDK8, MED26, POLR2F, MED1, POLR2D, MED13, MED10, TAF1, MED18, POLR2L, MLLT1, AFF4, POLR2E, MED8, EAF1, MED23, CDK19, MLLT3, POLR2A, MED16, TAF5,
POLR2H, TAF9, TCEA1, MED31, MED12, CCNT1, CCNC, MED11, MED28, MED27, TAF15, POLR2G, TAF13, MED4, TFPT, MED13L, MED29, ELL2, PSME3, BEND7, POLR2I, POLR2K, MED9, MED15, MED7,
ELL3, TAF6, TAF4, MED6, TCEA2, MED14, TAF10, MED20, TAF2, TAF7, AFF1, POLR2B, TBP, MED21, TAF3, CCNT2, TAF8, POLR2C, ELL, MED17, TAF11, MED19

Link: http://www.ncbi.nlm.nih.gov/gene/55840
